Organism: Homo sapiens
Source: Harmonizome dataset HuGE Navigator Gene-Phenotype Associations
Set type: phenotype
Association: gene-phenotype associations by automated GWAS curation
Measurement: genetic association by text-mining

Genes (13):
- NR4A2 (nuclear receptor subfamily 4 group A member 2)
- EDN1 (endothelin 1)
- CCL2 (C-C motif chemokine ligand 2)
- GJB2 (gap junction protein beta 2)
- IL6 (interleukin 6)
- GSTP1 (glutathione S-transferase pi 1)
- GRM7 (glutamate metabotropic receptor 7)
- GSTM1 (glutathione S-transferase mu 1)
- GSTT1 (glutathione S-transferase theta 1)
- SLC26A4 (solute carrier family 26 member 4)
- MTHFR (methylenetetrahydrofolate reductase)
- SELE (selectin E)
- SOD1 (superoxide dismutase 1)

Gene set: Auditory Threshold
